# CAAX-protein geranylgeranyltransferase complex

Organism: Arabidopsis thaliana
Source: Gene Ontology annotations
Aspect: cellular component
Evidence codes: IBA biological aspect of ancestor; IDA direct assay; IEA electronic annotation

A heterodimeric enzyme, composed of an alpha and a beta subunit. Participates in the post-translational C-terminal modification of several small GTPases, allowing their targeting to the membrane.

Genes annotated directly (3):
- PGGT-I (Prenyltransferase family protein): part of, IEA; IBA
- AT1G10095 (Protein prenylyltransferase superfamily protein): part of, IBA
- FTA (farnesyltransferase A): part of, IDA PMID:11500541; IBA

Identifier: GO:0005953
Parent terms: is a intracellular protein-containing complex; is a transferase complex
